Par-3 family cell polarity regulators (PARD)
Homo sapiens, HGNC gene groups

PAR-3/Baz family proteins can have distinct roles at the apical domain (in polarity) and at adherens junctions (in signalling). In mammals, these roles are separately performed by PAR-3 (PARD3; apical) and PAR-3-like (PARD3B; junctional). In Drosophila, there is a single PAR-3/Baz homolog (Baz) which performs both of these functions by localising apically yet having a fractional pool that can localise to adherens junctions. In C. elegans, the PAR-3 protein appears to be solely dedicated to cell polarity, rather than signalling from adherens junctions. References: PMID:33565714.

Identifier: HGNC group 3570

Members (2):
- PARD3B (par-3 family cell polarity regulator beta)
- PARD3 (par-3 family cell polarity regulator)
